Organism: Homo sapiens
Source: miEAA, GO Annotations indirect mature

microRNAs (12):
hsa-miR-346 hsa-miR-27b-3p hsa-miR-26b-5p hsa-miR-205-5p hsa-let-7b-5p hsa-miR-3127-5p hsa-miR-335-5p hsa-miR-326 hsa-miR-671-5p hsa-miR-155-5p hsa-miR-93-3p hsa-miR-184

microRNA set: phosphatidylinositol-3,4,5-trisphosphate 5-phosphatase activity (GO:0034485)
